Organism: Candida albicans SC5314
Source: Gene Ontology annotations
Aspect: molecular function
Evidence codes: IGI genetic interaction

Genes annotated directly (3):
- KTR2 (mannosyltransferase): enables, IGI with SGD:S000005974 PMID:20164191
- MNT3 (Mnt3p): enables, IGI with SGD:S000005974 PMID:20164191
- KTR4 (putative mannosyltransferase): enables, IGI with SGD:S000005974 PMID:20164191

GO term: mannosylphosphate transferase activity
Catalysis of the reaction: GDP-alpha-D-mannose + n {[alpha-D-Man-(1->2)-alpha-D-Man-(1->2)]-alpha-D-Man-(1->6)}60-(Man9GlcNAc2-[protein] = phosphorylated {[alpha-D-Man-(1->2)-alpha-D-Man-(1->2)]-alpha-D-Man-(1->6)}60-(Man9GlcNAc2-[protein] + n GMP + n H+ or GDP-alpha-D-mannose + alpha-D-Man-(1->3)-alpha-D-Man-(1->3)-alpha-D-Man-(1->2)-alpha-D-Man-(1->2)-alpha-D-Man-3-O-(Ser/Thr)-[protein] = alpha-D-Man-(1->3)-alpha-D-Man-(1->3)-[alpha-D-Man-6P-]-alpha-D-Man-(1->2)-alpha-D-Man-(1->2)-alpha-D-Man-3-O-(Ser/Thr)-[protein] + GMP + H+.
Identifier: GO:0000031
Parent terms: is a hexosyltransferase activity
